GOBP_REGULATION_OF_CARTILAGE_DEVELOPMENT
Homo sapiens, MSigDB 2026.2.Hs, GO biological process

regulation of cartilage development

Exact source: GO:0061035

Members (51):
- ACVRL1 (activin A receptor like type 1)
- ADAMTS12 (ADAM metallopeptidase with thrombospondin type 1 motif 12)
- ADAMTS7 (ADAM metallopeptidase with thrombospondin type 1 motif 7)
- BMP1 (bone morphogenetic protein 1)
- BMP10 (bone morphogenetic protein 10)
- BMP2 (bone morphogenetic protein 2)
- BMP4 (bone morphogenetic protein 4)
- BMP6 (bone morphogenetic protein 6)
- BMPR1B (bone morphogenetic protein receptor type 1B)
- BMPR2 (bone morphogenetic protein receptor type 2)
- CCN4 (cellular communication network factor 4)
- CHADL (chondroadherin like)
- EFEMP1 (EGF-like fibulin extracellular matrix protein 1)
- GDF2 (growth differentiation factor 2)
- GDF5 (growth differentiation factor 5)
- GDF6 (growth differentiation factor 6)
- GREM1 (gremlin 1, DAN family BMP antagonist)
- HOXA11 (homeobox A11)
- KAT2A (lysine acetyltransferase 2A)
- LEP (leptin)
- LOXL2 (lysyl oxidase like 2)
- MBOAT2 (membrane bound glycerophospholipid O-acyltransferase 2)
- MDK (midkine)
- MIR21 (microRNA 21)
- NKX3-2 (NK3 homeobox 2)
- NR5A2 (nuclear receptor subfamily 5 group A member 2)
- PKDCC (protein kinase domain containing, cytoplasmic)
- POR (cytochrome p450 oxidoreductase)
- PRKG2 (protein kinase cGMP-dependent 2)
- PTGER1 (prostaglandin E receptor 1)
- PTH (parathyroid hormone)
- PTHLH (parathyroid hormone like hormone)
- PTPN11 (protein tyrosine phosphatase non-receptor type 11)
- RFLNA (refilin A)
- RFLNB (refilin B)
- SCIN (scinderin)
- SCX (scleraxis bHLH transcription factor)
- SIX2 (SIX homeobox 2)
- SMAD3 (SMAD family member 3)
- SMAD7 (SMAD family member 7)
- SNAI2 (snail family transcriptional repressor 2)
- SOX5 (SRY-box transcription factor 5)
- SOX6 (SRY-box transcription factor 6)
- SOX9 (SRY-box transcription factor 9)
- TAPT1 (transmembrane anterior posterior transformation 1)
- TGFBR1 (transforming growth factor beta receptor 1)
- TRPS1 (transcriptional repressor GATA binding 1)
- WNT11 (Wnt family member 11)
- WNT9A (Wnt family member 9A)
- ZBTB16 (zinc finger and BTB domain containing 16)
- ZNF219 (zinc finger protein 219)
